# HOXC13 (homeobox C13)

Organism: Homo sapiens
Source: ChEA3 tissue library, lung
Content: genes co-expressed with the factor in samples of this tissue

Co-expressed genes (300):
OTX1, HOXC11, HOXC12, FOXC1, SLC4A11, VSIG10L, CREB3L4, SOX10, GLP1R, NPY1R, PRR27, PPP1R1B, MELTF, SPTSSB, TDRD5, FAM3D, OXGR1, ROPN1B, FDCSP, PRLR, PAIP1, AQP5, CALML5, EPHB3, SOX8,
CD24, VTCN1, CLDN10, CLPSL1, KCNN4, AP000344.4, OR7E156P, PRELID3BP4, RP11-276H19.4, ROPN1, CES5AP1, ATL2, GLYR1, GALNT13, DNAJA3, SLC5A8, KRTAP21-1, BARX2, DTNB, TTYH1, PPP1R1A, PHB1P4, UBN1, DDR1, SLC12A2,
EHF, DSP, GRHL1, SFRP1, BNIP3P33, NET1, PERP, SLC5A6, TOMM20, PADI2, CRISPLD1, RP11-666A20.3, TLX1, ERBB3, ALDH3B2, C6orf141, KRT33A, DSC2, ASPNAT, SPDEF, COL9A3, OR7E140P, DLX4, UCK2, IL17RC,
QPCT, ALDH9A1, GABRR1, ATP6V0A4, ELF5, PROM1, TMEM123, NPY5R, LMO4, TMEM132A, SHMT1, VANGL2, NDRG2, DZIP1, CD164, EFNA3, GMPS, RTN4RL1, UTP20, TFAP2A, CRACR2B, KRT23, SLC14A1, ITGA6, PELP1,
EIF2A, HMGB3P24, GSTA3, KCNS1, SOX13, TRAF4, SEPHS1, DBNDD1, GNAS, KB-1269D1.8, NMRAL1, ATP1A1, ZIC1, SLC26A2, BASP1P1, PABPC1, RGL2, OR7E149P, TFAP2C, CHRM3, AKAP1, SELENOV, HOXC10, SERTAD4, HIP1R,
TWNK, ZPLD1, ZBTB12, CLSTN1, ZIC4, MTMR12, GFM1, RASGEF1C, ELAPOR1, OR7E110P, GTF3C2, PIAS3, ATAT1, OR2B8, TFAM, NPAS2, CSN2, RPS7, PPM1L, AP000350.8, FAM131C, JADE3, RP11-674E16.1, HOXC9, PRPF19,
EHMT2, ASIC1, IL17RD, PALMD, HDGF, ODAM, HEBP2, CS, FAIM2, PHKA1, SYT7, AC024937.6, SMYD5, MPZL1, GMDS, ST3GAL4, COPG2, EPOP, TMTC4, CMTR1, DHX33, TTLL4, EPCAM, RP11-22B23.2, SRPK1,
CCT4, DNER, CTD-2318O12.1, RP11-640I15.2, BEND7, LSM14B, MIA-RAB4B, S100A1, PIGO, URI1, MIA, VPS52, FANCG, SLC4A3, ZBTB5, CLUH, ATF6B, ZFR, PRKD3, CH507-9B2.1, MSH2, ZDHHC8BP, CLPSL2, SNRNP200, U2AF2,
HMGCS1, OR7E115P, SMO, NOLC1, METTL13, LRP6, NCAPH, CAD, PACSIN1, KRT18, AZGP1P1, CHD3, UBA2, CEACAM1, PATZ1, B4GALNT1, ATIC, PABPC1L2B, DNMT3B, ACSL3, SLC39A7, IDH1, PFDN6, RHPN2, ZWINT,
TLE6, ABTB2, SRSF9, DSG2, CDK1, SF3B4, HDAC2, MRPS35, ETV4, AIFM1, ZNF768, UNG, ERMP1, AHCY, ST8SIA2, PYGB, LRPPRC, FBL, MTIF2, TIMELESS, KREMEN2, TFB2M, NUCLEOLIN, RAVER2, HSP90AB1,
GTF2H4, COCH, DHTKD1, USP21, E2F3, DPH2, CENPO, CHRM1, LAS1L, RP11-22B23.1, PAK4, CANT1, HNRNPAB, GNE, EIF5A, PDIA2, GAPDH, LHFPL1, ZNF679, DDX27, CHERP, LIN9, PRP4K, TMPRSS5, BMP7,
CCHCR1, RPL37, RFC5, C1QBP, ALDH5A1, CLTA, SNRPA, ADORA1, SELENOI, GEMIN4, SLC25A13, NKX2-5, NECTIN4, ORC1, C2orf72, PUS7, PPM1G, RP11-574M7.2, SCARB1, NPM3, PTBP1, RP11-141C7.3, NELFCD, BAG6, MCIDAS
